Organism: Gallus gallus
Source: miRDB v6.0
Method: targets predicted by MirTarget, scored from 50 to 100; a score above 80 is most likely real

Predicted targets, score 80 to 90 (89):
ACPP, AKNA, ALDH9A1, APAF1, ATF7IP, ATOSA, ATP8A2, BUB1, C16orf52, C5orf24, CERK, CHRDL1, CLOCK, CRK, CTNNA3, CYP1B1, DAB2, DCP2, DLG1, EMG1, ERC1, FGF14, FHOD3, FIRRM, FRS2,
GTF2A1, HECTD2, HERPUD2, IKZF3, INPP4A, JMJD4, KDM5A, KLHL25, LHX8, LIN7C, LMO4, LOC101750517, MAP3K13, MCU, MYLIP, NBEA, NEUROG1, PCYT1B, PDIK1L, PDZD8, PGGT1B, PHF12, PHF2, PI4K2B, PLK4,
PRKAR2A, PTAR1, PTBP3, PTPRR, PUS1, RAB20, RBM15, RFX7, RGL1, RGS13, RNF141, RNF146, RNF166, RNPS1, RSFR, RXFP3, SCAF11, SCAF8, SFTPA1, SH3BGR, SH3BP5, SLC38A2, SPPL3, STIL, TARP,
TCF12, TFAP2A, TNRC6C, TOX, TOX2, TP53BP2, TP53INP1, TULP1, UCHL3, USP38, VGLL3, WDR60, XKR4, XKR6

Predicted targets, score 90 to 100 (45):
- SOCS1 (suppressor of cytokine signaling 1)
- PRDM1 (PR/SET domain 1)
- EIF5A2 (eukaryotic translation initiation factor 5A2)
- TIPARP (TCDD inducible poly(ADP-ribose) polymerase)
- ADGRL4 (adhesion G protein-coupled receptor L4)
- FBXL3 (F-box and leucine rich repeat protein 3)
- GABRA1 (gamma-aminobutyric acid type A receptor alpha1 subunit)
- FRY (FRY microtubule binding protein)
- IL1RAPL1 (interleukin 1 receptor accessory protein like 1)
- ATXN1 (ataxin 1)
- TMEM47 (transmembrane protein 47)
- CLVS2 (clavesin 2)
- TEAD1 (TEA domain transcription factor 1)
- ALMS1 (ALMS1, centrosome and basal body associated protein)
- TBC1D22B (TBC1 domain family member 22B)
- BRINP3 (BMP/retinoic acid inducible neural specific 3)
- ZBTB26 (zinc finger and BTB domain containing 26)
- MARCHF6 (membrane associated ring-CH-type finger 6)
- TRABD2B (TraB domain containing 2B)
- UBR7 (ubiquitin protein ligase E3 component n-recognin 7 (putative))
- TNFRSF11B (TNF receptor superfamily member 11b)
- CDKN1B (cyclin dependent kinase inhibitor 1B)
- ATP1B1 (ATPase Na+/K+ transporting subunit beta 1)
- BTBD3 (BTB domain containing 3)
- DCAF7 (DDB1 and CUL4 associated factor 7)
- PLCH1 (phospholipase C eta 1)
- U2SURP (U2 snRNP associated SURP domain containing)
- PCSK1 (proprotein convertase subtilisin/kexin type 1)
- KLF7 (Kruppel like factor 7)
- ATAD2B (ATPase family, AAA domain containing 2B)
- PSEN1 (presenilin 1)
- CA12 (carbonic anhydrase 12)
- RALGAPA1 (Ral GTPase activating protein catalytic alpha subunit 1)
- ARL9 (ADP ribosylation factor like GTPase 9)
- PRDM6 (PR/SET domain 6)
- UBE2E3 (ubiquitin conjugating enzyme E2 E3)
- RNF44 (ring finger protein 44)
- ODC (ornithine decarboxylase)
- ABHD3 (abhydrolase domain containing 3)
- MIER3 (MIER family member 3)
- CHD7 (chromodomain helicase DNA binding protein 7)
- KDM6A (lysine demethylase 6A)
- ANKFY1 (ankyrin repeat and FYVE domain containing 1)
- DNAL1 (dynein axonemal light chain 1)
- BNIP3L (BCL2 interacting protein 3 like)

Transcript models since retired from RefSeq, score 80 or more (78):
- XM_004938488
- XM_015283943
- XM_015284948
- XM_015275967
- XM_004939768
- XM_015279343
- XM_015286786
- XM_015293435
- XM_004938482
- XM_015286169
- XM_004938480
- XM_015291613
- XM_004943322
- XM_015291610
- XM_015298736
- XM_004940975
- XM_004943320
- XM_015287552
- XM_004943321
- XM_015283457
- XM_015295971
- XM_015275753
- XM_015287082
- XM_015275962
- XM_015291612
- XM_015283940
- XM_015287081
- XM_015283527
- XM_015282674
- XM_004935234
- XM_015283899
- XM_015277581
- XM_015286793
- XM_015293637
- XM_015283944
- XM_015287084
- XM_004938815
- XM_004936666
- XM_419477
- XM_015275345
- XM_015275846
- XM_015275963
- XM_015283526
- XM_015287083
- XM_004938489
- XM_015299362
- XM_015295121
- XM_015287553
- XM_003640755
- XM_015291820
- XM_015286800
- XM_015291944
- XM_015276240
- XM_015291651
- XM_015287554
- XM_015279350
- XM_015288228
- XM_015291816
- XM_015277523
- XM_015291611
- XM_015279361
- XM_015284444
- XM_015283456
- XM_015279396
- XM_015284958
- XM_015277780
- XM_015278767
- XM_004937931
- XM_015274273
- XM_015277530
- XM_015298683
- XM_015295787
- XM_015282673
- XM_015286758
- XM_015284968
- XM_015282543
- XM_004938814
- XM_015277773

microRNA: gga-miR-187-5p
